Relations of Homo sapiens FREM1 in MSigDB transcription factor motif sets, through Pathway Commons

FREM1 has its expression controlled by REPIN1.